Organism: Homo sapiens
Source: ChEA3 tissue library, endocrine glands
Content: genes co-expressed with the factor in samples of this tissue

Co-expressed genes (300):
RP11-544A12.5, NPM1P34, SPNS2, FTH1P3, GALNT9, RP11-515E23.1, DNAJC18, PRND, FRMPD1, MYBBP1A, NCOA6, SPATA2L, HSPE1P10, CMPK2, DENND2A, SPATA31A7, MTCL1, LRP3, PAOX, BRMS1, HOXB13, SETD1A, TMEM35A, CD3G, MAP3K10,
RABAC1, FXR2, CHCHD10, IGSF9, MDGA1, ZFYVE19, HSPB2-C11orf52, SERPINA10, CTB-134H23.3, HSPB2, RP11-797H7.1, FAM47B, MTHFD2P2, COX4I1P2, CYP51A1P1, DAOA, SLC7A10, ARF1P2, PPP1R13L, TCF7L2, NPC1L1, CTD-2568A17.1, SPTSSA, SAMD4B, NGDN,
NPM1P18, ITK, EEF1GP7, CCT8P1, RP11-111F16.2, EEF1GP3, SPP2, CADPS, SLC6A4, BLOC1S3, TBX4, ZFR2, GLIPR1L2, PAQR7, UBE2F-SCLY, PHACTR3, RHBDD1, CTF1, CFAP263, NDNF, RP11-613F7.1, H3P36, NATD1, ANKRD9, ST13P15,
SPATA31C1, MED15, OLA1P3, GAB1, POMGNT1, FOXO6, SCAMP4, PHLDB3, RP4-803A2.1, PEAK3, P2RX4, TP53INP2, SH2D3C, RP11-57C19.2, VASH2, GAPDHP62, DSN1, CA6, PDE6A, GOLGA6L1, MTCO2P2, DNM2, KIRREL3, RPS12P26, TPGS1,
CLEC3A, PUS3, NIPAL2, RP11-9D8.1, AC011530.4, RP1-228H13.1, IRGM, BAZ2A, RPS27P29, RASA2, DYNC1I2, ALOX15, TPK1, CUL9, GIPR, PSKH1, AP005901.1, RRP1, CAMKK1, CYP2R1, CH17-8C20.4, RP11-87C12.2, KDM2B, RP11-428O23.1, OR1N2,
RPS11P1, SUMO2P3, IRF2BP1, SPAG11B, HNRNPUP1, RP11-718B12.1, CYP4F8, GLYAT, HHIPL1, C11orf24, PHLPP2, RP11-157L3.11, RBMXP2, RP11-104C4.6, CDC42P6, TMEM256-PLSCR3, SLC45A3, SPACA6, AP2S1, SGK3, TESPA1, LGALS9C, RP11-58K22.2, DMWD, RNF208,
LTO1, AC011380.8, CHRDL2, VWA2, RP3-403A15.5, STX5, ABCF1, TMCC2, TIMD4, PPP2R2C, OSBP2, CXCL16, ACHE, GNRHR2, TUSC3, NCOA5, CD40, FOLH1, TMPRSS7, DTNBP1, TRIM31, PTPN5, MAFB, PACRG, AHSP,
AC092610.12, LIMD2, TRIM14, LYRM9, ZFAND3, RNFT1, NRDC, RP11-669B18.1, HECTD3, ATMIN, WDR81, LRP10, NPDC1, GRAMD1A, PITPNB, PRELP, GPR157, SFR1, JTB, LDHAL6A, CTD-2331H12.8, C3orf62, AC068522.4, AC007192.4, WNT9B,
DMTN, ZNF114, PEX16, TAF3, SPRED3, NKD2, IP6K1, BRDT, SPAG16, CDNF, KRTCAP3, HOMER3, TIMM10B, CCDC137, PPIL6, C19orf44, SFT2D3, SYN2, AKIP1, TZMP1, ID2, ANAPC13, MTND5P9, NAP1L6P, PDP2,
TERF2IP, RP3-468K18.7, LGALS9, HPD, SLC30A3, NUP42, C8orf82, PODNL1, TSPAN10, CHCHD2P9, REEP6, TRIM7, APOF, IFI27, CRIP3, CTC-756D1.1, IRX3, PTPN6, VHL, RP11-378G13.2, SPATA2P1, EMSY, CCDC196, PIK3R2, RTL6,
FOXL2NB, SUOX, TBCEL, PRKD2, HEPHL1, AC009299.4, OGDH, KCNC4, IL17RD, SIRPB2, CHST9, IFI30, REEP2, NFIX, PTK6, PRF1, CFAP20DC, STMN3, GPHA2, MAN2B2, GTPBP3, AC092933.4, ZNF366, LRRTM1, GPX1P2,
TM9SF1, QNG1, KPNA1, CNR2, FBXO9, RAB3IL1, TBC1D30, MTND2P16, SIN3B, POLR2J4, SFXN3, OR8B5P, ATP5F1AP2, CA8, ABR, RXFP1, RPS4XP17, DCAF16, TMEM130, BPGM, ARHGEF28, GPX1P1, CPLX4, ESS2, AC136612.1

Transcription factor: ZBTB7A (zinc finger and BTB domain containing 7A)
